Organism: Homo sapiens
Source: Harmonizome dataset CTD Gene-Chemical Interactions
Set type: chemical
Association: gene-chemical associations by manual literature curation
Measurement: association by literature curation

Genes (626):
CASP9, XAF1, HNRNPH2, CRABP1, PCNA, RARG, GSTP1, SMAD1, ACTG2, PAX6, PAWR, HOXC4, KDM1A, FOSL1, IFNB1, CDK4, TGFB3, HOXA9, CXCL16, MAPT, PTGDS, H3-4, CD2AP, TNFSF10, TIMP1,
HMOX2, LCP2, IGF1, PDGFC, PGK1, IL12B, GNL3, INSR, RXRB, CYP3A4, LCN1, SOD2, FRMD7, ZNF606, BCL2, CHRNB2, CYP26A1, NCR1, NDUFS5, CD33, RET, TGFB1, ICAM1, PMAIP1, PTPRA,
NDUFA9, GALM, MEF2D, CYP2E1, MAPK3, BMP4, KRT19, GABPA, DPYSL2, RAD23B, OSM, RNF7, FBN2, PTHLH, SMAD6, F8, MYC, CCN2, NPM1, TRRAP, CCNA2, VCAM1, PTGS2, RAD17, NANS,
MAP2K2, BCL2L11, NKX2-1, CCND1, TFRC, PTK2B, RBL2, DDAH2, SYCP3, CNR1, IFIT3, ACTR3, LY6E, CASP3, RBL1, CDKN1B, DNASE1, CD80, HSD17B1, RXRG, EP300, THBD, SYP, SLC25A4, CSTF2,
NFATC1, CRKL, EEF1B2, SERPINF2, CSF1R, TFAP2A, CBX1, XDH, CCL7, SPP1, NR6A1, MAPK1, MBP, IL13, MYO7A, MNAT1, RPE65, KDR, PDCD4, IGF1R, GLUD1, PON2, NOS3, PRAM1, KRT8,
PRMT1, SOX17, SLC22A2, SMAD3, NDUFB6, LHB, PAX3, CCNT1, AHR, NR1I2, PARP1, SKP2, CSF3R, VEGFA, ENO1, RANBP1, KAT2B, AIFM1, RB1, CTSL, ARL6IP5, ATF4, NKX3-1, F3, CD40LG,
SMAD2, XRCC5, EIF4G2, BID, P2RX2, CYP1B1, FGFR1, CYP2S1, EGF, CHRNA7, CDKN2D, UCP1, PTH1R, STAT1, EGFR, ANK3, ITGB1, BTG2, TH, POU2F1, DDIT3, GDPD5, SCN2A, ARHGEF25, LRAT,
CD44, NES, PDX1, NUMB, ABCB1, CTNNB1, ADAM9, CCND2, YY1, VDR, GTF2A1L, IGFBP3, NDUFA13, CHRNA3, MAP2, MUC4, HEXIM1, DKK1, CYP4F3, PML, PIK3R1, FXN, CD4, ESR1, MYH6,
TNFRSF8, IL5, EIF2AK3, CYP2C8, IRF1, LMNB1, CCL24, CD14, SLC6A3, DHRS3, CCNE1, IL1A, CD40, ACTR1A, SIN3A, MET, COL2A1, RBP4, CDH1, UCHL1, CD52, PRKCD, NFKB1, MED1, MYO5A,
CCL5, HNRNPH3, HDAC3, SUMO1, CFL1, GCG, NCR3, FGF2, AGT, GRIN2B, EIF4A1, BIRC5, BMP2, NGF, CNTF, SPAG9, CAMK2B, NFKBIA, MCM6, MAPK8, PIK3CB, SST, RETN, TNFRSF10C, ACTL6A,
MYOM1, DAXX, IL5RA, PIK3CG, SOX3, CDK6, CDK2, BAX, TAL1, CASP7, PREP, ABCG2, NCOA3, DIO3, CXCL8, BCL2L1, CYCS, SPTAN1, DLX6, HLA-DRA, IGFBP2, GFAP, BIRC2, G3BP2, ITGAM,
DLX5, NPHS2, ADAM17, FADD, NTRK2, IGF2R, PDE6B, CDK5, MMP7, CYP2C9, ITGAV, PIK3CA, ALPL, ALK, RFX1, MGAT5, JAG1, NEFM, BMAL1, NR2C1, TNC, ATF6, MCL1, ITGAX, OBP2A,
BACE1, FGF8, ENO2, CD83, ALDH1A1, KRT10, PDXK, CD38, RPS6KB1, CHRNA4, MNX1, PTK2, CTSD, TPM1, NCOA2, DIABLO, ACTA2, JUNB, HBEGF, FAS, PSMA1, MT-CO2, SOX9, KRT1, WT1,
TNF, NCF1, GSK3B, SERPINF1, AREG, TNFRSF10A, NAA10, FSHB, SMAD4, NR1H4, FLT3, CEBPD, RBFOX3, SLC2A5, AMBP, SERPINB1, SLC2A4, CLOCK, XAB2, NTF3, CBS, CAPN1, GTF2A2, CEBPE, NDUFS3,
GPX4, NR4A1, CD86, NCOR1, SLC25A6, TGM1, CEBPB, MAPK14, DLX2, SP1, IL2, ANXA2, STIM1, GNA13, USP18, CHAT, ALDH1A2, COL1A1, SLC11A2, PRKCB, SLC1A1, BMP6, TRIM16, MYO9B, ISG15,
MAP2K1, ALB, CEBPA, CAT, PDGFRB, HELLS, KRT14, IVL, GJA1, DFFA, DLG4, CSF2, PSEN1, HSPA5, IL10, PXN, FUT4, GH1, NEFL, PPARG, SCN5A, TAGLN, MMP9, CA2, IFNGR1,
CYP2D6, TNNT1, CAMK2G, ACTG1, STS, TGIF1, SLC5A5, UQCRFS1, LIF, EEF1A1, EHMT2, IL3, AR, F5, CCNA1, ZNF224, CCL22, PIK3R5, HAND2, CYP26B1, NKX2-5, KIT, PITX1, GATA4, DHRS9,
GAP43, NR0B2, GJB1, BAK1, FGFR2, CCR6, BAD, PTGS1, PHEX, AQP9, PAX7, CASP8, MYF6, MCM3, APP, RPS6KA1, XBP1, EIF2S1, TGFA, FASLG, PLAT, IFNG, COL3A1, CRISPLD2, NPHS1,
ZNF28, IGF2, ITGA5, SLC2A1, ALDH3A1, MFN2, MXD1, TP53, KRT7, HIF1A, ELF3, FCGR3A, NOTCH1, CCNH, IL1B, BIRC3, RUVBL1, EEF1A2, TBX1, CRABP2, ITGB2, HGF, RELA, SELP, E2F1,
CFLAR, CCL1, STAT2, CDKN1A, GTF2A1, CASP12, STAT3, ESM1, IL4, CHEK1, INS, SPI1, NDRG1, CDK9, JUN, PPIA, NPTN, IL12A, AQP4, GPX2, CREB1, ZNF366, NCOA1, ERN1, ACTB,
PRAME, PCK2, CREBBP, CXCL12, RARA, HCN4, MYH11, ADAM10, CBX3, NAA15, CCL4, RARB, DLST, TOP2A, CCNB1, PDGFRA, FN1, DLX1, CYP1A2, CAPN2, DEFA3, RPS6KA3, DUSP1, SMAD7, SCARB1,
FGF3, PPP2CA, APLP1, ADH1B, KRT18, FOLR2, MAPK9, MKI67, GSK3A, TUBB3, SHH, CCL2, TGM2, CYP1A1, ITGAL, NGFR, HNRNPH1, NFKBIB, KRT17, ID1, AQP5, CDK1, GATA2, COX4I1, GATA1,
NRIP1, ERBB2, ANGPT2, RYR3, AIMP1, PRKCA, RAF1, GJB2, RXRA, BMPR1B, CBX5, EDN1, BDNF, RAD51AP1, RCN2, LCN2, EEF1D, RAC1, ALDH1A3, MPO, G0S2, OLIG2, GATA6, AKT1, POU5F1,
PLAUR, PRDX2, APLP2, GZMB, NKX2-2, GAD1, NOG, HOXB1, CAPZA1, GRIN1, ATF2, RDH10, SOX11, ADH4, PTEN, NR5A1, PPP4C, IL6, TNFSF11, CDH2, ATP5IF1, AKAP9, NFIA, MMP2, GAB2,
HNRNPAB, CCL20, NEUROD2, MME, ALOX15, NPPB, CYP3A7, TERT, RBP1, NRL, GDNF, PFN1, BHMT, CSF3, IRF8, MUC1, TSHB, HHEX, CCND3, TGFB2, H4C16, CYP4A11, SFPQ, H1-0, LTF,
SOD1

Set: Tretinoin
Link: http://ctdbase.org/detail.go?type=chem&acc=D014212
